Organism: Rattus norvegicus
Source: Rat Genome Database disease ontology annotations
Further genes annotated only to more specific terms: 313
Evidence codes: ISO sequence orthology; ISS sequence or structural similarity

Genes annotated directly (58):
- Il16 (interleukin 16): ISO PMID:17221335
- Tp53 (tumor protein p53): ISO from CTD PMID:20176786 | susceptibility, ISO PMID:24038521
- Mre11 (MRE11 double strand break repair nuclease): severity, ISO PMID:17034947
- Met (MET proto-oncogene, receptor tyrosine kinase): ISO from CTD PMID:11223164
- Ndrg1 (N-myc downstream regulated 1): ISO from CTD PMID:15341671
- Akt3 (AKT serine/threonine kinase 3): severity, ISO PMID:20167810
- Hgf (hepatocyte growth factor): ISO from CTD PMID:11223164
- Gstm1 (glutathione S-transferase mu 1): severity, ISO PMID:12241105
- Bap1 (BRCA1 associated deubiquitinase 1): ISO from ClinVar PMID:25741868
- Gstp1 (glutathione S-transferase pi 1): susceptibility, ISO PMID:12241105
- Lats1 (large tumor suppressor kinase 1): ISO from CTD PMID:17049657
- Mmp3 (matrix metallopeptidase 3): ISO from CTD PMID:20188714
- Fgfr1 (Fibroblast growth factor receptor 1): ISO from ClinVar; ISO from CTD PMID:23817572
- Hif1a (hypoxia inducible factor 1 subunit alpha): ISO from CTD PMID:15341671
- Akt1 (AKT serine/threonine kinase 1): disease progression, ISO PMID:19240976
- Camk2g (calcium/calmodulin-dependent protein kinase II gamma): disease progression, ISO PMID:12937144
- Bst2 (bone marrow stromal cell antigen 2): severity, ISO PMID:21565182
- Arid1b (AT-rich interaction domain 1B): ISO from ClinVar PMID:25741868
- Cadm2 (cell adhesion molecule 2): severity, ISO PMID:30816549
- Hras (HRas proto-oncogene, GTPase): ISS from MouseDO
- Ccnd1 (cyclin D1): severity, ISO PMID:10419598
- Dll3 (delta like canonical Notch ligand 3): ISO from CTD PMID:21127729
- Notch2 (notch receptor 2): ISO from CTD PMID:21127729
- Nedd8 (NEDD8 ubiquitin like modifier): ISO PMID:12533840
- Tial1 (Tia1 cytotoxic granule-associated RNA binding protein-like 1): ISO from CTD PMID:27106762
- Ar (androgen receptor): ISO from CTD PMID:24680642
- Atm (ATM serine/threonine kinase): ISO from ClinVar PMID:10817650
- Lats2 (large tumor suppressor kinase 2): ISO from CTD PMID:17049657
- Kmt2d (lysine methyltransferase 2D): ISO from ClinVar PMID:25741868
- Hey1 (hes-related family bHLH transcription factor with YRPW motif 1): ISO from CTD PMID:21127729
- Dok2 (docking protein 2): disease progression, ISO PMID:27975172
- Slc7a5 (solute carrier family 7 member 5): disease progression, ISO PMID:16496379
- Hey2 (hes-related family bHLH transcription factor with YRPW motif 2): ISO from CTD PMID:21127729
- Ptpn11 (protein tyrosine phosphatase, non-receptor type 11): ISO from ClinVar PMID:15985475; ISO from CTD PMID:23817572
- Esr1 (estrogen receptor 1): ISO from CTD PMID:24680642
- Anxa1 (annexin A1): ISO PMID:20133820
- Notch1 (notch receptor 1): ISO from CTD PMID:21127729
- Braf (B-Raf proto-oncogene, serine/threonine kinase): ISO PMID:19794125; ISO from CTD PMID:23817572 | onset, ISO PMID:25346165
- Kiaa1549 (KIAA1549 homolog): ISO from CTD PMID:23817572
- Adgrb1 (adhesion G protein-coupled receptor B1): severity, ISO PMID:23761815
- Pcmt1 (protein-L-isoaspartate (D-aspartate) O-methyltransferase 1): ISO PMID:15857672
- Akt2 (AKT serine/threonine kinase 2): severity, ISO PMID:20167810
- G3bp1 (G3BP stress granule assembly factor 1): ISO from CTD PMID:27106762
- Atrx (ATRX, chromatin remodeler): disease progression, ISO PMID:24810474 | severity, ISO PMID:23765250
- Brd7 (bromodomain containing 7): severity, ISO PMID:24404152
- Esr2 (estrogen receptor 2): ISO from CTD PMID:24680642
- Epha5 (EPH receptor A5): ISO from ClinVar PMID:25741868
- Ntrk2 (neurotrophic receptor tyrosine kinase 2): ISO from CTD PMID:23817572
- Nf1 (neurofibromin 1): ISO PMID:10931370; ISO PMID:10973261; ISO from CTD PMID:20176786; 1 more
- Kras (KRAS proto-oncogene, GTPase): ISO PMID:16247081; ISO from CTD PMID:23817572 | susceptibility, ISO PMID:24038521
- Fubp1 (far upstream element binding protein 1): ISO PMID:32481602
- Chek2 (checkpoint kinase 2): ISO from ClinVar PMID:10617473
- Acvr1 (activin A receptor type 1): ISO from CTD PMID:24705250
- Ncoa3 (nuclear receptor coactivator 3): ISO from CTD PMID:24680642
- Mmp9 (matrix metallopeptidase 9): ISO from CTD PMID:20188714
- Smarce1 (SWI/SNF related BAF chromatin remodeling complex subunit E1): ISO from ClinVar
- Map2k3 (mitogen activated protein kinase kinase 3): ISO PMID:17406030
- Mir155hg (Mir155 host gene): severity, ISO PMID:27764782

Disease: malignant astrocytoma
A malignant glioma that is has material basis in astrocyte cells, a type of star-shaped glial cell, located in the brain and spinal cord.
Identifier: DOID:3069
Synonyms: astrocytic glioma; astrocytic gliomas; astrocytic tumor; astrocytoma; astrocytoma, no ICD-O subtype; astrocytomas
Parent terms: is a high grade glioma; is a cerebrum cancer
Child terms with annotated genes: infant-type hemispheric glioma (1); melanoma and neural system tumor syndrome (1); glioblastoma (164); anaplastic astrocytoma (13); childhood astrocytic tumor (1); cerebellar astrocytoma (1); pilocytic astrocytoma (20); fibrillary astrocytoma (1); astroblastoma (203); Adult Cerebral Astrocytoma (1)
